Organism: Xenopus tropicalis
Source: Alliance of Genome Resources disease annotations
Evidence codes: IEA electronic annotation

Associated genes (2):
- fos (FBJ murine osteosarcoma viral oncogene homolog): marker via orthology, IEA based on Fos (Rno)
- ptgs2 (prostaglandin-endoperoxide synthase 2): implicated via orthology, IEA based on Ptgs2 (Rno)

Disease: Wernicke encephalopathy
A brain disease that is characterized by the presence of neurological symptoms of ophthalmoplegia, ataxia, and confusion caused by biochemical lesions of the central nervous system after exhaustion of B-vitamin reserves, in particular thiamine (vitamin B1).
Identifier: DOID:2384
Synonyms: Cerebral Beriberi; Encephalopathy, Wernickes; Gayet Wernicke Encephalopathy; Wernicke's Disease; Wernicke's Encephalopathy; Wernicke's Superior Hemorrhagic Polioencephalitis
Parent terms: is a thiamine deficiency disease; is a Alcohol-Related Disorders; is a Metabolic Brain Diseases
